Organism: Rattus norvegicus
Source: Rat Genome Database disease ontology annotations
Evidence codes: IDA direct assay; IEP expression pattern; IMP mutant phenotype; ISO sequence orthology; ISS sequence or structural similarity

Genes annotated directly (87):
- Abcb1a (ATP binding cassette subfamily B member 1A): IEP PMID:15380564
- Abcb1b (ATP-binding cassette, sub-family B member 1B): IDA PMID:16928449
- Actb (actin, beta): IEP PMID:11226670
- Add1 (adducin 1): IEP PMID:11226670
- Adk (adenosine kinase): IEP PMID:21635241; ISO PMID:21635241
- Agt (angiotensinogen): IEP PMID:22542773
- Ak2 (adenylate kinase 2): IEP PMID:22246993
- Ano4 (anoctamin 4): ISO from ClinVar
- Aqp4 (aquaporin 4): ISO PMID:19864112
- Arhgap33 (Rho GTPase activating protein 33): ISO PMID:30996354
- Avp (arginine vasopressin): IDA PMID:12438923
- Azgp1 (alpha-2-glycoprotein 1, zinc-binding): ISO PMID:28576733
- Bdkrb1 (bradykinin receptor B1): ISO from CTD PMID:15196965
- Bdkrb2 (bradykinin receptor B2): ISO from CTD PMID:15196965
- Cabp1 (calcium binding protein 1): IEP PMID:12941472
- Cacna1a (calcium voltage-gated channel subunit alpha1 A): IEP PMID:10448056
- Casp2 (caspase 2): disease progression, ISO PMID:17627033
- Cdc42 (cell division cycle 42): IEP PMID:19700661
- Cnr1 (cannabinoid receptor 1): ISO from CTD PMID:20498848
- Crh (corticotropin releasing hormone): IEP PMID:9037416
- Crhbp (corticotropin releasing hormone binding protein): IEP PMID:9037416
- Cxcr4 (C-X-C motif chemokine receptor 4): IMP PMID:28104461
- Cyfip1 (cytoplasmic FMR1 interacting protein 1): IEP PMID:26000921
- Dbn1 (drebrin 1): IEP PMID:21240918
- Dcx (doublecortin): ISO PMID:20888264
- Dlg4 (discs large MAGUK scaffold protein 4): IEP PMID:11226670
- Dtnbp1 (dystrobrevin binding protein 1): IEP PMID:22337344; ISO PMID:22337344
- Fos (Fos proto-oncogene, AP-1 transcription factor subunit): treatment, IEP PMID:33559830
- Foxo3 (forkhead box O3): ISO PMID:23278239
- Fyn (FYN proto-oncogene, Src family tyrosine kinase): IEP PMID:11226670
- Gdnf (glial cell derived neurotrophic factor): treatment, IDA PMID:25105891
- Glud1 (glutamate dehydrogenase 1): IEP PMID:18381650
- Glul (glutamate-ammonia ligase): IDA PMID:18669513; ISO PMID:14723991; ISS from MouseDO
- Grik5 (glutamate ionotropic receptor kainate type subunit 5): IEP PMID:11226670; ISO PMID:9848088
- Grin2b (glutamate ionotropic receptor NMDA type subunit 2B): ISO PMID:9761317
- Grm1 (glutamate metabotropic receptor 1): IEP PMID:11226670; ISO from CTD PMID:15694259
- Grm2 (glutamate metabotropic receptor 2): ISO from CTD PMID:18804094
- Grm3 (glutamate metabotropic receptor 3): ISO from CTD PMID:18804094
- Grm4 (glutamate metabotropic receptor 4): ISO from CTD PMID:15694259
- Grm5 (glutamate metabotropic receptor 5): ISO from CTD PMID:15694259
- Hcn1 (hyperpolarization-activated cyclic nucleotide-gated potassium channel 1): IEP PMID:12890777; IEP PMID:21905079; ISO PMID:12890777
- Hdac2 (histone deacetylase 2): ISO PMID:21987499
- Homer1 (homer scaffold protein 1): IMP PMID:15691715
- Homer2 (homer scaffold protein 2): IEP PMID:18186018
- Kcna1 (potassium voltage-gated channel subfamily A member 1): ISS from MouseDO
- Kcnab1 (potassium voltage-gated channel subfamily A regulatory beta subunit 1): susceptibility, ISO PMID:21333500
- Kcnc4 (potassium voltage-gated channel subfamily C member 4): ISO from CTD PMID:20971086
- Kcnn4 (potassium calcium-activated channel subfamily N member 4): IMP PMID:25016931
- Kdr (kinase insert domain receptor): ISO from CTD PMID:17533168
- Map2 (microtubule-associated protein 2): IEP PMID:22265658
- Mapt (microtubule-associated protein tau): ISO PMID:28595035
- Mbp (myelin basic protein): IEP PMID:23727401
- Mical1 (microtubule associated monooxygenase, calponin and LIM domain containing 1): ISO from ClinVar PMID:17576681
- Mmp9 (matrix metallopeptidase 9): ISO PMID:22459050
- mt-Co3 (cytochrome c oxidase III, mitochondrial): ISO from CTD PMID:17092649
- mt-Nd1 (NADH dehydrogenase 1, mitochondrial): ISO PMID:10581412
- Mtor (mechanistic target of rapamycin kinase): IMP PMID:19474323
- Napa (NSF attachment protein alpha): ISO PMID:26156199
- Nos1 (nitric oxide synthase 1): IEP PMID:11226670
- Npy (neuropeptide Y): ISO from CTD PMID:15716408 | treatment, ISO PMID:18477594
- Npy1r (neuropeptide Y receptor Y1): ISO PMID:15337376
- Npy2r (neuropeptide Y receptor Y2): ISO PMID:15337376; ISO from CTD PMID:15716408
- Nsf (N-ethylmaleimide sensitive factor, vesicle fusing ATPase): IEP PMID:11226670
- Ntrk2 (neurotrophic receptor tyrosine kinase 2): IEP PMID:11226670
- P2rx4 (purinergic receptor P2X 4): ISO from CTD PMID:19084381
- P2rx7 (purinergic receptor P2X 7): ISO from CTD PMID:12121326
- Pdyn (prodynorphin): ISO PMID:11835385
- Pgf (placental growth factor): ISO PMID:22079325
- Prickle1 (prickle planar cell polarity protein 1): treatment, IMP PMID:21905079
- Ptprz1 (protein tyrosine phosphatase, receptor type Z1): IEP PMID:11292447
- Rasgrf1 (RAS protein-specific guanine nucleotide-releasing factor 1): ISO PMID:23200899
- Reln (reelin): ISO PMID:19287316 | severity, ISO PMID:12122039
- Rgma (repulsive guidance molecule BMP co-receptor a): IEP PMID:25420768
- Shh (sonic hedgehog signaling molecule): IEP PMID:21376786; ISO PMID:21376786
- Slc12a2 (solute carrier family 12 member 2): ISO from CTD PMID:19674083
- Slc12a5 (solute carrier family 12 member 5): ISO from CTD PMID:19674083
- Slc1a1 (solute carrier family 1 member 1): ISO from CTD PMID:11906504
- Slc32a1 (solute carrier family 32 member 1): ISS from MouseDO
- Slc6a1 (solute carrier family 6 member 1): IEP PMID:15248296
- Slit2 (slit guidance ligand 2): ISO from CTD PMID:20153733
- Tek (TEK receptor tyrosine kinase): ISO from CTD PMID:17533168
- Trpv1 (transient receptor potential cation channel, subfamily V, member 1): ISO from CTD PMID:20144892
- Vdac2 (voltage-dependent anion channel 2): IEP PMID:18186018
- Vdr (vitamin D receptor): ISO from CTD PMID:18534255
- Vegfa (vascular endothelial growth factor A): ISO from CTD PMID:17533168
- Ywhaq (tyrosine 3-monooxygenase/tryptophan 5-monooxygenase activation protein, theta): ISO PMID:16981892
- Ywhaz (tyrosine 3-monooxygenase/tryptophan 5-monooxygenase activation protein, zeta): ISO PMID:16981892

Further genes annotated to more specific terms (5):
Cpa6, Gal, Grin2a, Lgi1, Nprl3

Disease: temporal lobe epilepsy
A focal epilepsy that is characterized by recurrent, unprovoked focal seizures that originate in the temporal lobe of the brain and last about one or two minutes.
Identifier: DOID:3328
Synonyms: childhood benign psychomotor epilepsy; familial temporal epilepsy; familial temporal lobe epilepsy; lateral temporal epilepsy; temporal lobe epilepsies; TLE
Parent terms: is a focal epilepsy
Child terms with annotated genes: familial temporal lobe epilepsy 1 (4); familial temporal lobe epilepsy 3 (1); familial temporal lobe epilepsy 7 (1); familial temporal lobe epilepsy 5 (1); familial temporal lobe epilepsy 8 (1); familial temporal lobe epilepsy 2 (1)
